Organism: Danio rerio
Source: Alliance of Genome Resources curated wild-type expression
Aspect: zebrafish anatomy

Genes expressed here (88):
- abcc6a (ATP binding cassette subfamily C member 6a): (Pharyngula:Prim-5, RNA in situ) PMID:33383974
- ackr5 (atypical chemokine receptor 5): (Hatching:Long-pec, RNA in situ) PMID:33785593; (Larval:Day 4, RNA in situ) PMID:33785593
- acp5a (acid phosphatase 5, tartrate resistant a): (Larval:Protruding-mouth, protein function) PMID:24567948; (Larval:Day 4, protein function) PMID:24567948
- adam8a (ADAM metallopeptidase domain 8a): (Pharyngula:Prim-25, RNA in situ) PMID:20605457
- adora2b (adenosine A2b receptor): (Pharyngula:Prim-15, RNA in situ) PMID:25870200; (Pharyngula:Prim-5, RNA in situ) PMID:25870200
- angpt1 (angiopoietin 1): (Pharyngula:Prim-5, RNA in situ) PMID:31395869
- arl4aa (ARF like GTPase 4Aa): (Pharyngula:Prim-5, RNA in situ) PMID:32220330
- arpc1b (actin related protein 2/3 complex, subunit 1B): (Pharyngula:Prim-5, RNA in situ) PMID:29127144
- bmper (BMP binding endothelial regulator): (Hatching:Long-pec, RNA in situ) PMID:17618647
- cbfb (core-binding factor subunit beta): (Pharyngula:Prim-25, RNA in situ) PMID:24850758
- cdca7a (cell division cycle associated 7a): (Pharyngula:Prim-15, RNA in situ) PMID:25385755
- cdh5 (cadherin 5): (Pharyngula:Prim-25, RNA in situ) PMID:26358189
- cebpa (CCAAT enhancer binding protein alpha): (Pharyngula:Prim-15, RNA in situ) PMID:29634367; (Pharyngula:Prim-25, RNA in situ) PMID:29634367
- cisha (cytokine inducible SH2 containing protein a): (Pharyngula:Prim-15, RNA in situ) PMID:24835394
- cnr2 (cannabinoid receptor 2): (Pharyngula:Prim-5, RNA in situ) PMID:25931248
- coro1a (coronin 1A): (Hatching:Long-pec, RNA in situ) PMID:22573321
- ctnnb1 (catenin beta 1): (Pharyngula:Prim-25, RNA in situ) PMID:37874038
- cxcl8a (C-X-C motif chemokine ligand 8a): (Pharyngula:Prim-25, RNA in situ) PMID:27705794
- cyria (CYFIP related Rac1 interactor A): (Pharyngula:Prim-15, RNA in situ) PMID:27827822
- ddx46 (DEAD-box helicase 46): (Hatching:Long-pec, RNA in situ) PMID:23635340
- dll4 (delta like canonical Notch ligand 4): (Pharyngula:Prim-15, RNA in situ) PMID:27638855
- dnmt3ba (DNA methyltransferase 3 beta, duplicate a): (Pharyngula:Prim-15, RNA in situ) PMID:31395869
- dnmt3bb.1 (DNA methyltransferase 3 beta, tandem duplicate b.1): (Larval:Day 4, RNA in situ) PMID:24509247; (Pharyngula:Prim-25, RNA in situ) PMID:26814702; 2 more
- drll.2 (draculin-like, tandem duplicate 2): (Hatching:Long-pec, RNA in situ) PMID:25051985
- drll.3 (draculin-like, tandem duplicate 3): (Hatching:Long-pec, RNA in situ) PMID:25051985
- erf (Ets2 repressor factor): (Pharyngula:Prim-5, RNA in situ) PMID:35957668; (Pharyngula:Prim-25, RNA in situ) PMID:35957668
- f2r (coagulation factor II thrombin receptor): (Pharyngula:Prim-25, RNA in situ) PMID:22521721
- flt3 (fms related receptor tyrosine kinase 3): (Pharyngula:Prim-5, RNA in situ) PMID:24591202
- fosab (Fos proto-oncogene, AP-1 transcription factor subunit b): (Pharyngula:Prim-5, RNA in situ) PMID:25006126; (Pharyngula:Prim-25, RNA in situ) PMID:25006126
- foxp1a (forkhead box P1a): (Hatching:Long-pec, RNA in situ) PMID:24165894; (Larval:Day 4, RNA in situ) PMID:24165894
- g6pc3 (glucose-6-phosphatase catalytic subunit 3): (Pharyngula:Prim-15, RNA in situ) PMID:28642593
- gata1a (GATA binding protein 1a): (Pharyngula:Prim-25, RNA in situ) PMID:20605457; (Pharyngula:Prim-15, RNA in situ) PMID:21654806; 3 more
- gata2a (GATA binding protein 2a): (Pharyngula:Prim-15, RNA in situ) PMID:27638855
- gata2b (GATA binding protein 2b): (Pharyngula:Prim-25, RNA in situ) PMID:26905203; (Pharyngula:Prim-5, RNA in situ) PMID:32054973; 5 more
- gfi1aa (growth factor independent 1A transcription repressor a): (Pharyngula:Prim-5, RNA in situ) PMID:27432513; (Pharyngula:Prim-5, RNA in situ) PMID:27499523; 3 more
- gfi1ab (growth factor independent 1A transcription repressor b): (Pharyngula:Prim-5, RNA in situ) PMID:27432513
- gfi1b (growth factor independent 1B transcriptional repressor): (Pharyngula:Prim-25, RNA in situ) PMID:22960038
- gpr183a (G protein-coupled receptor 183a): (Pharyngula:Prim-25, RNA in situ) PMID:26358189; (Pharyngula:Prim-5, RNA in situ) PMID:26358189
- hbbe1.1 (hemoglobin beta embryonic-1.1): (Pharyngula:Prim-25, RNA in situ) PMID:22132109; (Pharyngula:Prim-15, RNA in situ) PMID:17472439
- hdac3 (histone deacetylase 3): (Pharyngula:Prim-25, RNA in situ) PMID:25006126
- hey2 (hes related family bHLH transcription factor with YRPW motif 2): (Pharyngula:Prim-15, RNA in situ) PMID:26358189
- hoxd4a (homeobox D4a): (Hatching:Long-pec, RNA in situ) PMID:23554940
- idh1 (isocitrate dehydrogenase (NADP(+)) 1): (Hatching:Long-pec, RNA in situ) PMID:25778530
- ifng1r (interferon gamma related): (Pharyngula:High-pec, RNA in situ) PMID:25490269; (Hatching:Long-pec, RNA in situ) PMID:25490269; 1 more
- ifngr1l (interferon gamma receptor 1-like): (Hatching:Long-pec, RNA in situ) PMID:25490269; (Pharyngula:High-pec, RNA in situ) PMID:25490269; 1 more
- ikzf1 (IKAROS family zinc finger 1 (Ikaros)): (Hatching:Long-pec, RNA in situ) PMID:29353058; (Pharyngula:Prim-25, RNA in situ) PMID:22960038; 2 more
- iqgap1 (IQ motif containing GTPase activating protein 1): (Hatching:Long-pec, RNA in situ) PMID:26286209
- irf1b (interferon regulatory factor 1b): (Pharyngula:Prim-15, RNA in situ) PMID:31395869
- irf7 (interferon regulatory factor 7): (Hatching:Long-pec, RNA in situ) PMID:24165894; (Larval:Day 4, RNA in situ) PMID:24165894
- itga2b (integrin subunit alpha 2b): (Hatching:Long-pec, RNA in situ) PMID:27638855; (Hatching:Long-pec, RNA in situ) PMID:16099879; 1 more
- jun (Jun proto-oncogene, AP-1 transcription factor subunit): (Pharyngula:Prim-15, RNA in situ) PMID:28642593
- kdrl (kinase insert domain receptor like): (Pharyngula:Prim-5, RNA in situ) PMID:21784840; (Pharyngula:Prim-25, RNA in situ) PMID:27705794; 3 more
- klf2a (KLF transcription factor 2a): (Pharyngula:Prim-25, RNA in situ) PMID:24165894
- krt18a.1 (keratin 18a, tandem duplicate 1): (Hatching:Long-pec, RNA in situ) PMID:24165894; (Larval:Day 4, RNA in situ) PMID:24165894
- lcp1 (lymphocyte cytosolic protein 1 (L-plastin)): (Larval:Protruding-mouth, RNA in situ) PMID:19168679; (Pharyngula:Prim-25, RNA in situ) PMID:22132109; 3 more
- lmo2 (LIM domain only 2 (rhombotin-like 1)): (Pharyngula:Prim-25, RNA in situ) PMID:15893977
- lyz (lysozyme): (Larval:Day 5, RNA in situ) PMID:23449473
- mecom (MDS1 and EVI1 complex locus): (Pharyngula:Prim-25, RNA in situ) PMID:27638855; (Pharyngula:Prim-15, RNA in situ) PMID:27638855; 1 more
- meis1b (Meis homeobox 1 b): (Hatching:Long-pec, immunohistochemistry) PMID:21048033
- mir142a (microRNA 142a): (Pharyngula:Prim-5, RNA in situ) PMID:24165894
- mpl (MPL proto-oncogene, thrombopoietin receptor): (Hatching:Pec-fin, RNA in situ) PMID:27811851; (Larval:Protruding-mouth, RNA in situ) PMID:16099879
- mpx (myeloid-specific peroxidase): (Pharyngula:Prim-5, RNA in situ) PMID:19843882; (Hatching:Long-pec, RNA in situ) PMID:28841206; 1 more
- myb (MYB proto-oncogene, transcription factor): (Larval:Protruding-mouth, RNA in situ) PMID:25757417; (Larval:Protruding-mouth, RNA in situ) PMID:18417622; 111 more
- ncor2 (nuclear receptor corepressor 2): (Pharyngula:Prim-25, RNA in situ) PMID:25006126
- notch1b (notch receptor 1b): (Pharyngula:Prim-25, RNA in situ) PMID:27638855; (Pharyngula:Prim-5, RNA in situ) PMID:30705153; 1 more
- pdcd2 (programmed cell death 2): (Pharyngula:Prim-25, RNA in situ) PMID:22800338
- pdgfrb (platelet-derived growth factor receptor, beta polypeptide): (Pharyngula:Prim-25, RNA in situ) PMID:27751871
- pik3cd (phosphatidylinositol-4,5-bisphosphate 3-kinase, catalytic subunit delta): (Pharyngula:Prim-15, RNA in situ) PMID:31395869
- ptch2 (patched 2): (Pharyngula:Prim-15, RNA in situ) PMID:26365513
- ptena (phosphatase and tensin homolog A): (Pharyngula:Prim-5, RNA in situ) PMID:16193492
- ptprc (protein tyrosine phosphatase receptor type C): (Pharyngula:Prim-15, RNA in situ) PMID:18417622; (Pharyngula:Prim-25, RNA in situ) PMID:18417622; 2 more
- rag1 (recombination activating 1): (Pharyngula:Prim-5, RNA in situ) PMID:28869969; (Larval:Day 4, RNA in situ) PMID:28869969
- runx1 (RUNX family transcription factor 1): (Pharyngula:Prim-5, RNA in situ) PMID:27462426; (Pharyngula:Prim-5, RNA in situ) PMID:25540193; 85 more
- rxrab (retinoid x receptor, alpha b): (Hatching:Long-pec, RNA in situ) PMID:24165894; (Larval:Day 4, RNA in situ) PMID:24165894
- sparc (secreted protein, acidic, cysteine-rich (osteonectin)): (Pharyngula:Prim-15, RNA in situ) PMID:23183322
- spi1b (Spi-1 proto-oncogene b): (Larval:Day 4, RNA in situ) PMID:28869969
- spi2 (Spi-2 proto-oncogene): (Larval:Protruding-mouth, RNA in situ) PMID:36178053; (Pharyngula:Prim-5, RNA in situ) PMID:36178053; 1 more
- srebf1 (sterol regulatory element binding transcription factor 1): (Pharyngula:Prim-5, RT-PCR) PMID:30705153
- srebf2 (sterol regulatory element binding transcription factor 2): (Pharyngula:Prim-5, RT-PCR) PMID:30705153
- ssrp1a (structure specific recognition protein 1a): (Pharyngula:Prim-5, RNA in situ) PMID:33230303
- ssrp1b (structure specific recognition protein 1b): (Pharyngula:Prim-5, RNA in situ) PMID:33230303
- st3gal4 (ST3 beta-galactoside alpha-2,3-sialyltransferase 4): (Pharyngula:Prim-5, RNA in situ) PMID:25534026
- supt16h (SPT16 homolog, facilitates chromatin remodeling subunit): (Pharyngula:Prim-5, RNA in situ) PMID:33230303
- tal1 (T-cell acute lymphocytic leukemia 1): (Pharyngula:Prim-5, RNA in situ) PMID:28642593; (Pharyngula:Prim-5, RNA in situ) PMID:17472439; 2 more
- tet2 (tet methylcytosine dioxygenase 2): (Pharyngula:Prim-25, RNA in situ) PMID:24396069
- tet3 (tet methylcytosine dioxygenase 3): (Pharyngula:Prim-25, RNA in situ) PMID:24396069
- tgfb1b (transforming growth factor, beta 1b): (Pharyngula:Prim-15, RNA in situ) PMID:28642593; (Pharyngula:Prim-5, RNA in situ) PMID:28642593
- tmem14ca (transmembrane protein 14Ca): (Pharyngula:Prim-5, RNA in situ) PMID:16999953

Structure: ventral wall of dorsal aorta
Region where blood progenitor markers are expressed.   Probable site of definitive hematopoiesis between 36hpf and 4dpf.
Identifier: ZFA:0005028
Synonyms: aorta gonad mesonephros region; DA-PCV joint ; dorsal aorta - posterior cardinal vein joint; DP joint
Parent terms: is a anatomical entity; is a portion of tissue; part of dorsal aorta; part of hematopoietic system
